Relations of Homo sapiens BBS2 in MSigDB transcription factor motif sets, through Pathway Commons

BBS2 has its expression controlled by MIF; RFX1.